# 2610008E11Rik

Organism: Mus musculus
Source: miEAA, NPInter mature

microRNAs (15):
mmu-miR-669f-3p, mmu-miR-467a-3p, mmu-miR-6240, mmu-miR-467b-3p, mmu-miR-297a-3p, mmu-miR-145a-3p, mmu-miR-33-3p, mmu-miR-339-3p, mmu-miR-338-3p, mmu-miR-297c-3p, mmu-miR-467g, mmu-miR-142a-3p, mmu-miR-297b-3p, mmu-miR-467d-3p, mmu-miR-467e-3p
